# U6 snRNA 3'-end processing

Organism: Mus musculus
Source: Gene Ontology annotations
Aspect: biological process
Evidence codes: IBA biological aspect of ancestor; IEA electronic annotation; ISO sequence orthology; ISS sequence or structural similarity

Any process involved in forming the mature 3' end of a U6 snRNA molecule.

Genes annotated directly (2):
- Tut1 (terminal uridylyl transferase 1, U6 snRNA-specific): involved in, ISS; IEA; ISO
- Usb1 (U6 snRNA biogenesis 1): involved in, IEA; ISS; IBA; ISO

Identifier: GO:0034477
Synonyms: U6 snRNA 3' end processing
Parent terms: is a snRNA 3'-end processing
